positive regulation of determination of dorsal identity
Mus musculus, Gene Ontology annotations

Any process that activates or increases the frequency, rate or extent of determination of dorsal identity.

Identifier: GO:2000017
Parent terms: is a positive regulation of developmental process; is a positive regulation of multicellular organismal process; is a regulation of determination of dorsal identity
Regulates: positively regulates determination of dorsal identity
Aspect: biological process
Evidence codes: IDA direct assay; IEA electronic annotation; ISO sequence orthology

Genes annotated directly (3):
- Mapk8 (mitogen-activated protein kinase 8): acts upstream of or within, IDA PMID:18316368
- Ctnnb1 (catenin beta 1): acts upstream of or within, IDA PMID:18316368
- Acvr1 (activin A receptor, type 1): involved in, IEA; ISO
